Organism: Homo sapiens
Source: ChEA3 tissue library, lung
Content: genes co-expressed with the factor in samples of this tissue

Co-expressed genes (300):
PEMT NDUFS8 STRA13 PDCD2L CD320 SDF2 RIDA FAM174C COX8A NCBP2AS2 SSNA1 PRELID1 NT5C COMMD5 MED10 GRWD1 SNRPD2 UQCR10 PSMC3 TMEM126A C19orf53 CYC1 UQCRFS1 YIF1A MRPS26
ELOB PFN1 HSPBP1 DCTPP1 AURKAIP1 SIVA1 PSMG2 HSD17B10 POLR2H OXLD1 PSMD7 MRPS12 MRPS18A POP7 MRPL4 MRPL17 FDX2 BOLA2B SNRPB TRMT112 PSMB3 NHP2 HGH1 NDUFC1 DTYMK
MRPS34 TOMM6 TBCB DCXR MRPL18 NUDT1 TMEM208 CDC123 PSMD13 SURF2 ATP5F1D GEMIN7 ZNHIT2 LSM4 NDUFB8 C11orf98 LAMTOR2 LENG1 CDK5 MRPL21 PSMA7 MRPL11 NDUFB11 NXT1 SCAND1
NUDT8 NDUFS3 HINT2 NOP10 RCE1 NDUFB10 RPL26L1 PSMD8 GADD45GIP1 PSMA5 EMC6 RBM42 PUSL1 HCCS SDHB ZNRD2 MCAT METTL26 SUMO1 ATRAID CLPP NDUFAF2 TMEM11 PSMB6 MAD2L2
UQCC4 ATP5MC1 PHB1 COX6B1 ETHE1 EEF1E1 NDUFA8 CIAO2A WDR18 CWC15 THAP7 MRPL43 SNAPIN METTL5 PSENEN SNRNP25 CLIC1 STOML2 SELENOH SNRPA1 BANF1 MRPL34 MYG1 CHCHD4 NOSIP
YDJC TXNDC12 MRPL58 BOLA2 PAGR1 DCPS BRMS1 ANXA2P2 GLRX2 MRPL54 SCAMP3 IDH3B RUVBL1 PSMA1 NAXE BOLA3 DPAGT1 NDUFAB1 COPE DNPH1 MRPL55 EXOSC5 CCL26 MRPL38 UQCC3
PSMB2 MRPL40 SLC25A11 VKORC1 TMEM147 TAF12 RPL36AL EIF3K GOT2 APRT MANBAL NDUFB4 FAU MRPS24 FLYWCH2 CAVIN3 FAHD1 PLGRKT MRPL49 POLR2L LAGE3 AK6 GRPEL1 NDUFB3 MMADHC
SMIM29 MTCH2 GTF3A WDR83OS PSMC4 MVB12A POLD2 POLE4 OTUB1 TRIAP1 SF3B6 SRM MRPS7 CFAP20 ERAL1 NDUFB7 LSM2 NR2C2AP MRPL28 ATP5F1C CCDC124 MRPL13 GGH RTRAF HIGD2A
RPS19BP1 BUD31 COMMD1 TIMM23 NDUFA12 SLX9 MRPL15 BAD MRPS15 RAN BNIP1 TFPT AIP MDH1 DPY30 ERG28 PSMB1 MRPL22 PDZD11 MIF MRPS18C COX16 PET117 MPV17L2 HIKESHI
DTD1 NTHL1 EIF6 DCTN3 MRPL32 NAA20 NME1 NUDT2 EIF4EBP1 MRPL27 PWP1 LSM3 MRM2 MRPL51 BSG TMA16 SLC25A5 PSMA3 NOP16 MAIP1 PUF60 PDCD5 ATP5PO MED8 UQCRFS1P1
DDX56 NTMT1 NGDN CREB3 ELP5 CUTA DPCD SSBP1 TXNDC9 DDX39A AIMP2 MDH2 PDE6D DGUOK PMS2P7 DGCR6L TIMM13 MLST8 DCUN1D5 PBDC1 COX6A1 FIBP CCDC167 THOC3 IMP3
MRPL36 SNRPE METTL23 EXOSC1 HAUS7 CHCHD1 UQCRQ TUBG1 TOMM5 ANAPC11 SF3B5 CIB1 RPP25L MCTS1 EXOSC4 LAMTOR5 TMED1 DDX49 UXT CHLSN TSSC4 RNF113A MDP1 PA2G4 PIN1

Transcription factor: ZNF511 (zinc finger protein 511)
